Gene list: Amblyopia
Species: Homo sapiens
Database: Enrichr library PheWeb 2019
Set type: genes mapped to variants associated with a trait
Resource: http://pheweb.sph.umich.edu/

Genes (21):
ANKFN1, CCDC178, CRBN, DAPL1, DGKG, GCFC2, GLS, GLT1D1, KCNJ16, LINC02694, LMF1, NAB1, NEXMIF, OTUD7A, PID1, PLXNA2, POU1F1, SKI, SLITRK6, TLN2, WSCD1
